Arginine Metabolic Process (GO:0006525)
Homo sapiens, Enrichr library GO Biological Process 2026

Set type: genes annotated to a Gene Ontology biological process
Resource: http://www.geneontology.org/

Genes (13):
- ASL (argininosuccinate lyase)
- SLC39A8 (solute carrier family 39 member 8)
- ASS1 (argininosuccinate synthase 1)
- NOS1 (nitric oxide synthase 1)
- ARG1 (arginase 1)
- FH (fumarate hydratase)
- DDAH1 (dimethylarginine dimethylaminohydrolase 1)
- OTC (ornithine transcarbamylase)
- NOS2 (nitric oxide synthase 2)
- ART4 (ADP-ribosyltransferase 4 (inactive) (Dombrock blood group))
- OAT (ornithine aminotransferase)
- NOS3 (nitric oxide synthase 3)
- NAGS (N-acetylglutamate synthase)
